# Acute mountain sickness

Organism: Homo sapiens
Source: Enrichr library DisGeNET
Set type: genes associated with a disease
Resource: https://www.disgenet.org

Genes (11):
EGLN1, BDKRB1, HSPA4, HIF1AN, SETD2, EPAS1, BDKRB2, NFE2L2, VEGFA, HIF1A, GABPA
